congenital disorder of glycosylation type II
Danio rerio, Alliance of Genome Resources disease annotations

A congenital disorder of glycosylation that involves malfunctioning trimming or processing of the protein-bound oligosaccharide chain.

Identifier: DOID:0050571
Synonyms: CDG II; CDGII; congenital disorder of glycosylation type 2
Parent terms: is a congenital disorder of glycosylation
Child terms with annotated genes: congenital disorder of glycosylation type IIbb (1); congenital disorder of glycosylation type IIr (1); congenital disorder of glycosylation type IIt (1); congenital disorder of glycosylation type IIv (1); congenital disorder of glycosylation type IIw (2); congenital disorder of glycosylation type IIy (1); congenital disorder of glycosylation type IIz (1); congenital disorder of glycosylation type IIa (1); congenital disorder of glycosylation type IIb (1); congenital disorder of glycosylation type IIc (2); congenital disorder of glycosylation type IId (2); congenital disorder of glycosylation type IIe (1); congenital disorder of glycosylation type IIf (1); congenital disorder of glycosylation type IIg (1); congenital disorder of glycosylation type IIh (1); congenital disorder of glycosylation type IIi (1); congenital disorder of glycosylation type IIj (2); congenital disorder of glycosylation type IIk (1); congenital disorder of glycosylation type IIl (1); congenital disorder of glycosylation type IIm (1); congenital disorder of glycosylation type IIn (1); congenital disorder of glycosylation type IIo (1); congenital disorder of glycosylation type IIp (1); congenital disorder of glycosylation type IIq (1); immunodeficiency 47 (2)
Evidence codes: IEA electronic annotation

Associated genes (5):
- stx5al (syntaxin 5A, like): implicated via orthology, IEA based on STX5 (Hsa)
- slc35c1 (solute carrier family 35 member C1): implicated via orthology, IEA based on Gfr (Dme)
- uggt1 (UDP-glucose glycoprotein glucosyltransferase 1): implicated via orthology, IEA based on UGGT1 (Hsa)
- tmem165 (transmembrane protein 165): implicated via orthology, IEA based on GDT1 (Sce)
- stx5a (syntaxin 5A): implicated via orthology, IEA based on STX5 (Hsa)

Further genes annotated to more specific terms (28):
cog5, atp6ap1a, gmds, slc39a8, galnt2, cog7, get4, cog8, mogs, atp6ap1b, cog3, mgat2, vma12, atp6ap2, camlg, slc35a2, cog1, b4galt1l, slc37a4a, slc37a4b, cog2, edem3, slc35a1, ctns, cog6,
b4galt1, vma22, cog4
